microRNA set: regulation of osteoclast differentiation
Species: Homo sapiens
Database: miEAA, miRPathDB GO Biological process mature

microRNAs (9):
hsa-miR-223-3p, hsa-miR-200a-5p, hsa-miR-146a-5p, hsa-miR-182-5p, hsa-miR-200a-3p, hsa-miR-23b-3p, hsa-miR-214-3p, hsa-miR-155-5p, hsa-miR-29b-3p
